# Acyl chain remodelling of PG

Organism: Homo sapiens
Source: Harmonizome dataset Reactome Pathways 2024
Set type: pathway
Association: protein-pathway associations from curated pathways
Measurement: association by literature curation

Genes (18):
PLA2G2E, PLA2G5, PLA2G4F, PLA2G4B, PLA2G2F, PLA2G10, LPCAT1, PLA2G12A, PLA2G4D, PLA2G2D, LPCAT4, PLA2R1, PLA2G1B, PLA2G4A, LPGAT1, PLA2G2A, CRLS1, PLA2G3

Link: https://reactome.org/PathwayBrowser/#/R-HSA-1482925
